Regulator (lncRNA or gene): RP5-1024C24.1 (MPPED2 antisense RNA 1)
Species: Homo sapiens
Database: LncTarD

Positively regulated targets (1):
- MPPED2 (metallophosphoesterase domain containing 2): Papillary thyroid carcinoma, tumorigenesis(-); PMID 29783666
